Organism: Drosophila melanogaster
Source: FlyBase phenotype annotations (phenotypic class, or the anatomical structure affected)

Genes whose perturbation gives this phenotype (1):
- spin (spinster): spin<10403> PMID:21562262; spin<10403> (somatic clone) PMID:21562262

Phenotype: embryonic/larval carpet glial cell
Very large glial cell of the basal embryonic/larval eye disc that also extends through the optic stalk (Edwards and Meinertzhagen, 2010). There are two per eye disc, each covering approximately half of the differentiated part of the disc, with their nuclei generally being found at the posterior end of the imaginal disc, but always posterior to the differentiating neurons (Silies et al., 2007). The glial substrate formed by the carpet glia separates the basal-most migrating glia from the more apical ones (Silies et al., 2007). These cells migrate inwards to give rise to the adult carpet glial cells.
Identifier: FBbt:00100529
Parent terms: is a larval retinal basal glial cell; is a embryonic/larval PNS subperineurial glial cell; is a glial cell of eye-antennal disc
